Organism: Homo sapiens
Source: DSigDB
Evidence: PubChem bioassay activity

Targets (9):
- NPY1R (neuropeptide Y receptor Y1)
- MAPK1 (mitogen-activated protein kinase 1): Potency 8.9125 uM
- CACNA1H (calcium voltage-gated channel subunit alpha1 H): EC50_1 3.72 uM
- DRD2 (dopamine receptor D2)
- EHMT2 (euchromatic histone lysine methyltransferase 2): Potency 12.5893 uM
- TDP1 (tyrosyl-DNA phosphodiesterase 1): Potency 11.8856 uM
- DRD1 (dopamine receptor D1)
- CBX1 (chromobox 1): Potency 39.8107 uM
- AHR (aryl hydrocarbon receptor): AhR Potency (uM) 26.6032 uM; Potency 29.8493 uM

Compound: naftopidil
